atp-dependent peptidase activity
Homo sapiens, Harmonizome dataset GO Molecular Function Annotations

Catalysis of the reaction: ATP + H2O = ADP + phosphate, to drive the hydrolysis of peptide bonds. (Gene Ontology, GO_0004176)

Link: http://amigo.geneontology.org/amigo/term/GO:0004176
Set type: molecular function
Association: gene-molecular function associations from curated gene annotations
Measurement: association by literature curation

Genes (7):
CLPX CRBN LONP1 LONP2 LONRF1 LONRF2 LONRF3
